Organism: Homo sapiens
Source: Human Phenotype Ontology gene annotations

Genes with this phenotype in their diseases (4):
- ACVR1 (activin A receptor type 1): fibrodysplasia ossificans progressiva (OMIM:135100, 1/1)
- GDF3 (growth differentiation factor 3): Isolated Klippel-Feil syndrome (ORPHA:2345, very frequent)
- GDF6 (growth differentiation factor 6): Isolated Klippel-Feil syndrome (ORPHA:2345, very frequent)
- MEOX1 (mesenchyme homeobox 1): Isolated Klippel-Feil syndrome (ORPHA:2345, very frequent)

Further genes annotated to more specific terms (35):
FHL1, TRAF3, COL2A1, TBK1, SCN2A, UNC93B1, SCN1A, CACNA1A, MYH3, PTPN22, FAS, MYH7, GABRA1, NEK9, TLR3, DKK1, TTN, NOG, ERLIN2, ATP1A2, GABRG2, SCN1B, SCN9A, HLA-DRB1, PCDH19,
NDUFS3, SELENON, MYL11, LMNA, NDE1, HSPB8, TICAM1, COL6A2, IRF3, PRRT2

Phenotype: Limitation of neck motion
Identifier: HP:0005986
Synonyms: Restricted neck movement
Parent terms: is a Abnormal neck physiology
Child terms with annotated genes: Limited neck range of motion (11); Limited neck flexion (5); Neck joint contracture (4); Stiff neck (6); Nuchal rigidity (13); Limited head rotation (1)
